# nuclear telomere cap complex

Organism: Bos taurus
Source: Gene Ontology annotations
Aspect: cellular component
Evidence codes: IEA electronic annotation

A complex of DNA and protein located at the end of a linear chromosome in the nucleus that protects and stabilizes a linear chromosome.

Genes annotated directly: part of, IEA (5):
- ACD (ACD shelterin complex subunit and telomerase recruitment factor)
- POT1 (protection of telomeres 1)
- TERF1 (telomeric repeat binding factor 1)
- TERF2IP (TERF2 interacting protein)
- TINF2 (TERF1 interacting nuclear factor 2)

Further genes annotated to more specific terms (5):
- CTC1 (CST telomere replication complex component 1)
- TERF2 (telomeric repeat binding factor 2)
- TERB1 (telomere repeat binding bouquet formation protein 1)
- STN1 (STN1 subunit of CST complex)
- TEN1 (TEN1 subunit of CST complex)

Identifier: GO:0000783
Parent terms: is a telomere cap complex; is a nuclear protein-containing complex
Child terms with annotated genes: shelterin complex (6); CST complex (3)
